Organism: Homo sapiens
Source: ChEA3 tissue library, brain
Content: genes co-expressed with the factor in samples of this tissue

Co-expressed genes (300):
RP11-259P15.4, RP3-520B18.1, MEIOB, AC013267.1, AC006042.8, RP11-351O1.4, RPL30P2, RP11-646I6.3, NXNL2, SETP17, FANCB, DNAJC19P5, HSPD1P5, CYSLTR2, RP11-30B1.1, MCTP2, TRAPPC3L, DUSP10, RALGAPA1P1, TFAP2C, OSTCP8, SIGLEC10, ZNF492, RDH16, DUXAP9,
TTC34, RP11-211A18.2, PTBP2, LRRN4, VNN3P, NLGN4Y, EFCAB3, GPR137C, G6PC1, C1orf56, SLC7A9, RP11-203I16.7, RP11-307A17.2, ARX, C5orf34, ZC3H12D, RP11-453N18.1, TRA2A, TECRL, UGGT2, GUSBP3, FAM231D, ARRDC3, RP1-228P16.7, PDK1,
KLHL28, LACTBL1, CTC-359D24.3, LINC00933, CFAP69, RP1-76C18.1, CLEC17A, REXO1L1P, ACSS3, RPL9P30, MIR1915HG, DELEC1, NDUFB4P5, UGT1A1, TEX35, HSP90AA1, CTCFL, AKR1B15, UTS2B, SPATA6L, EVI5, C2orf76, LINC03124, INTU, RTTN,
RP11-51L5.5, NHSL1, SLC5A1, LINC02898, THUMPD1, ACSM2A, CNTNAP3B, ZNF280D, STX8P1, RP11-490K7.4, ALPK1, TPH2, CNGB1, SKP1, SLC25A3P1, TLK1, ZC3H11D, F2RL3, RGPD5, INHBB, RP11-241F15.10, IGDCC4, GTF2IP7, GOLGA2P9, ZNF969P,
FAM163A, KCNE1, MTERF3, ZNF43, IYD, SYNE2, RP11-1072C15.1, CRACR2A, TOB1, HEY1, RAB33B, NR2E1, AMZ2P1, SREK1, ARID2, ZNF835, MDM4, GTSF1, AP002962.1, ANXA8, ZNF284, LIX1, TSBP1, EFCAB6, TPTEP1,
FAR2P2, ARHGAP15, GUSBP5, PARP15, KCNE4, CCDC200, SUCLG2P4, LDHB, RP11-286N22.8, AC156455.2, OLA1P3, CSPG4P12, AKAP13, NBPF26, CCAR1, PTPN4, PPP6R3, SLC22A25, DNAJC15, RP11-402K9.1, RP11-169L17.3, GGT6, KCNMB3, NIBAN3, MTPAP,
MYCBPAP, TMPRSS4, IKZF3, LPAL2, KIF27, DPYSL2, HSD17B2, BRCA1, MMS22L, GLYATL1, ARMC8, TIGD1, SYNC, PAPOLG, TMEM236, TENT2, GSG1, OR4D10, OR5AK1P, TRIM73, TNFRSF9, DMRTA2, RP11-460G11.2, GADL1, HTRA4,
PRRG4, ANKLE1, TBC1D21, RBL1, RP4-639J15.2, PELI2, TACR2, ACSM2B, GALR1, TMEM154, RP11-568K15.1, SMG1P4, PRSS46P, SULT1E1, GFI1B, ZNF850, AMBN, AKAP9, CYSLTR1, CREB5, RP5-1000K24.2, HSPH1, FBXO48, KCNK6, GCSAML,
DMTF1, TARM1, FRMD4B, PRDM14, PTGIR, ZNF471, ATP10B, HDAC9, KLRD1, FRK, RP11-113D6.10, ZNF286A, VRK2, ZDHHC13, HMGN2, CHRM5, CCDC122, CTD-3018O17.6, CASP2, STON2, GSDMB, IPO5P1, MBD5, CASP14, OCLN,
PRELID2, DPPA3, BOD1L1, CBR4, ALG10B, ZNF518B, HCAR1, FANCD2, ANGPT4, ADGB, KBTBD4, CLEC4E, TOGARAM2, DOCK11P1, ADGRE2, PPP5D1P, KCNA7, AL365202.1, ANAPC15, GAPDHP40, CCDC169, ZNF680, CNOT7P2, SLC14A2, HACL1,
ATP6V0D2, KIR3DX1, CASP10, GLYATL1P1, ASB3, SLFN12L, SLIRP-OT1, CEP44, UPF3B, RP11-203I2.2, CTD-2311M21.2, DNM1P51, TGFBR1, TRIM59, RP11-551L14.4, XAF1, EIF4EP1, BCL11A, PSMC6, FER1L5, CYCSP52, TCF23, NPFFR1, METTL1, KIF6,
EPHA1, NPAP1, RIN2, PLA2G2C, KMT2E, MARCKSL1P2, KIF20B, RP11-39E3.5, NKAIN3, ZNF519, ZNF891, EMX2, DCLRE1C, UGT2A1, KYNU, USP26, MDS2, WTAP, PDE6A, SMC3, TAL2, AMD1P4, IQANK1, USHBP1, TCTN3

Transcription factor: ZNF98 (zinc finger protein 98)
